Ferroptosis suppressors, FerrDb: gene and evidence
Organism: Homo sapiens
Each line gives the evidence, then the gene.

The blockade of CARM1 facilitates ferroptosis and effectively enhances ferroptosis-associated cancer immunotherapy [CARM1 inhibits ACSL4, ACSL4 promotes Ferroptosis; validated; PMID 37946697] A CRISPR-Cas9 library screening identifies CARM1 as a critical inhibitor of ferroptosis in hepatocellular carcinoma cells [CARM1 promotes GPX4, GPX4 inhibits Ferroptosis; validated; PMID 38028203] -> CARM1
Overall, these data suggested that RNF25 knockdown aggravated ferroptosis by inhibiting CARM1‐induced ferroptosis resistance [RNF25 promotes CARM1, CARM1 inhibits ACSL4, ACSL4 promotes Ferroptosis; validated; PMID 37946697] -> RNF25
TRIM6 Reduces Ferroptosis and Chemosensitivity by Targeting SLC1A5 in Lung Cancer [TRIM6 promotes SLC1A5, SLC1A5 inhibits Ferroptosis; validated; PMID 36654781] -> TRIM6
Collectively, this study demonstrates that pharmacological inhibition or knockout of USP8 can inhibit the progression of HCC and induce ferroptosis via decreasing the stability of OGT, which imposes a great challenge that targeting of USP8 is a potential approach for HCC treatment [USP8 promotes OGT, OGT promotes SLC7A11, SLC7A11 inhibits Ferroptosis; validated; PMID 37867237] Suppression of USP8 sensitizes cells to ferroptosis via SQSTM1/p62-mediated ferritinophagy [USP8 inhibits Ferroptosis; validated; PMID 37051673] USP8 depletion inhibits HCC cell proliferation, invasion stem-like properties and promotes ferroptosis [USP8 promotes β-catenin, β-catenin inhibits Ferroptosis; validated; PMID 37311739] Thus, USP8 inhibition destabilizes GPX4 and sensitizes cancer cells to ferroptosis in vitro [USP8 promotes GPX4, GPX4 inhibits Ferroptosis; validated; PMID 38598341] This study manifested that overexpression of USP8 restrained inflammation and ferroptosis in COPD by regulating the OTUB1/SLC7A11 signaling pathway [USP8 promotes OTUB1, OTUB1 promotes SLC7A11, SLC7A11 inhibits Ferroptosis; validated; PMID 38970266] -> USP8
MiR-19b-3p inhibits ferroptosis and potentiates proliferation of HCC cells by repressing RBMS1 expression [MiR-19b-3p inhibits RBMS1, RBMS1 promotes Ferroptosis; validated; PMID 36989117] -> MiR-19b-3p
ASCL1 downregulation enhances ferroptosis and inhibits NEPC cell proliferation [ASCL1 promotes CREB1, CREB1 inhibits Ferroptosis; validated; PMID 37355053] -> ASCL1
In both mouse and cell models of AS, SESN1 overexpression inhibited inflammatory response, oxidative stress response, and endothelial ferroptosis [SESN1 promotes p21, p21 inhibits Ferroptosis; validated; PMID 37294547] -> SESN1
MFG-E8 could attenuate ferroptosis induced by cigarette smoke extract (CSE) in vivo and in vitro [MFGE8 inhibits Ferroptosis; validated; PMID 36596780] -> MFGE8
Depletion of USP14 leads to the proteasomal degradation of MFG-E8, which aggravates bronchial epithelial cell ferroptosis [USP14 promotes MFG-E8, MFG-E8 inhibits Ferroptosis; validated; PMID 36596780] -> USP14
DCPS depletion induces ferroptosis in UM cells [DCPS inhibits Ferroptosis; validated; PMID 37245534] -> DCPS
miR-491-5p negatively regulates TP53 to inhibit ferroptosis in glioblastoma cells [MIR491 inhibits TP53, TP53 inhibits p21, p21 inhibits Ferroptosis; validated; PMID 37327702] -> MIR491
Consistently, knockdown of IGF1R using shRNA also sensitized melanoma cells to ferroptosis [IGF1R promotes (PI3K/AKT/mTOR), (PI3K/AKT/mTOR) promotes SREBP1, SREBP1 promotes SCD, SCD inhibits Ferroptosis; validated; PMID 36889082] -> IGF1R
Moreover, overexpression of GPX3 further exerted anti-autophagy by inhibiting AMPK/m-TOR and up-regulated nuclear factor erythroid 2-related factor 2 (Nrf2)/glutathione peroxidase 4 (GPX4, mitochondrial GPX4 and cytoplasmic GPX4) to antagonize autophagy-related ferroptosis [GPX3 inhibits (AMPK/m-TOR), (AMPK/m-TOR) promotes Ferroptosis, GPX3 promotes (Nrf2/GPX4), (Nrf2/GPX4) inhibits Ferroptosis; validated; PMID 37633909] -> GPX3
SLC35F2 inhibits ferroptosis by facilitating TRIM59-mediated p53 degradation [SLC35F2 promotes SYVN1, SYVN1 promotes TRIM59, TRIM59 inhibits p53, p53 promotes Ferroptosis; validated; PMID 37740007] -> SLC35F2
ZC3H13 reduced DUOX1-mediated ferroptosis in laryngeal squamous cell carcinoma cells through m6A-dependent modification [ZC3H13 inhibits DUOX1, DUOX1 promotes Ferroptosis; validated; PMID 37536262] Overexpression of ZC3H13 Inhibits Cell Death, Oxidative Stress and Ferroptosis [ZC3H13 inhibits Ferroptosis; validated; PMID 39107569] -> ZC3H13
PROX1 restrains ferroptosis via SCD transcription activation in colorectal cancer [PROX1 promotes SCD, SCD inhibits Ferroptosis; validated; PMID 36815375] -> PROX1
ACADM knockdown enhanced the FA-triggered cytotoxic effects of gemcitabine by inducing ferroptosis [ACADM promotes GPX4, GPX4 inhibits Ferroptosis; validated; PMID 37612627] -> ACADM
Circular RNA FEACR inhibits ferroptosis and alleviates myocardial ischemia/reperfusion injury by interacting with NAMPT [FEACR promotes NAMPT, NAMPT promotes Sirt1, Sirt1 promotes FOXO1, FOXO1 promotes FTH1, FTH1 inhibits Ferroptosis; validated; PMID 37370086] -> FEACR
LUCAT1 inhibits ferroptosis in bladder cancer by regulating the mRNA stability of STAT3 [LUCAT1 promotes IGF2BP1, IGF2BP1 promotes STAT3, STAT3 inhibits Ferroptosis; validated; PMID 37944649] Functionally, overexpression of LUCAT1 facilitated cell proliferation and reduced the occurrence of ferroptosis induced by RSL3 and Erastin, while inhibition of LUCAT1 expression reduced cell proliferation and increased ferroptosis [LUCAT1 inhibits miR‑34a‑5p, miR‑34a‑5p inhibits GCH1, GCH1 inhibits Ferroptosis; validated; PMID 38757341] -> LUCAT1
We found that miR-129-5p reduces ferroptosis in intestinal epithelial cells by targeting ACSL4 to repair IBD, which provides new strategies for the prevention and treatment of IBD [miR-129-5p inhibits ACSL4, ACSL4 promotes Ferroptosis; validated; PMID 37303049] -> miR-129-5p
In summary, Txnrd3 knockdown could result in iron overload and ferroptosis pathway activation within liver tissues and hepatocytes, ultimately lead to the occurrence of liver injury and cirrhosis [TXNRD3 promotes GPX4, GPX4 promotes Ferroptosis; validated; PMID 36934969] -> TXNRD3
LncRNA SNHG14 knockdown promotes ferroptosis in NR-SJSA1 cells [SNHG14 inhibits miR-206, miR-206 inhibits SLC7A11, SLC7A11 inhibits Ferroptosis; validated; PMID 36599973] -> SNHG14
SIRT4 was shown to alleviate inflammatory reactions, oxidative stress and ferroptosis in SAP [SIRT4 promotes (HIF-1α/HO-1), (HIF-1α/HO-1) inhibits Ferroptosis; validated; PMID 37865653] -> SIRT4
LINC00460 Facilitates Cell Proliferation and Inhibits Ferroptosis in Breast Cancer Through the miR-320a/MAL2 Axis [LINC00460 inhibits miR-320a, miR-320a inhibits MAL2, MAL2 inhibits Ferroptosis; validated; PMID 36938678] -> LINC00460
Slc38a2 gene deficiency accelerates renal medullary cell ferroptosis in dehydrated mice [SLC38A2 promotes mTORC1, mTORC1 promotes GPX4, GPX4 inhibits Ferroptosis; validated; PMID 36722887] -> SLC38A2
